Organism: Homo sapiens
Source: Human Phenotype Ontology gene annotations

Genes with this phenotype in their diseases (2):
- ATP1A2 (ATPase Na+/K+ transporting subunit alpha 2): alternating hemiplegia of childhood 1 (OMIM:104290, 5/5)
- ATP1A3 (ATPase Na+/K+ transporting subunit alpha 3): alternating hemiplegia of childhood 2 (OMIM:614820)

Phenotype: Episodic quadriplegia
Intermittent episodes of paralysis of all four limbs.
Identifier: HP:0200072
Parent terms: is a Tetraplegia
